ferric iron binding
Mus musculus, Gene Ontology annotations

Binding to a ferric iron ion, Fe(III).

Identifier: GO:0008199
Parent terms: is a iron ion binding
Aspect: molecular function
Evidence codes: IBA biological aspect of ancestor; IDA direct assay; IEA electronic annotation; ISO sequence orthology; ISS sequence or structural similarity

Genes annotated directly (7):
- Trf (transferrin): enables, IEA; ISO
- Rrm2 (ribonucleotide reductase M2): enables, IDA PMID:8876648
- Miox (myo-inositol oxygenase): enables, ISS; IEA; ISO
- Acp5 (acid phosphatase 5, tartrate resistant): enables, ISS; IBA; IEA; ISO
- Fxn (frataxin): enables, IEA; IBA; ISO
- Th (tyrosine hydroxylase): enables, ISO
- Fth1 (ferritin heavy polypeptide 1): enables, IDA PMID:30102720; IDA PMID:36578473; IEA; IBA

Genes annotated directly: enables, IEA; IBA (5):
Fthl17c, Ftl1, Fthl17b, Ftmt, Fthl17e

Genes annotated directly: enables, IEA (4):
- Ftdc1 (ferritin domain containing 1)
- Ftdc2 (ferritin domain containing 2)
- Fthl17a (ferritin, heavy polypeptide-like 17, member A)
- Fthl17f (ferritin, heavy polypeptide-like 17, member F)
